Disease: focal segmental glomerulosclerosis 2
Species: Homo sapiens
Database: GenCC gene-disease validity submissions
Identifier: MONDO:0011390

Genes (1):
- TRPC6 (transient receptor potential cation channel subfamily C member 6): strong (autosomal dominant, Ambry Genetics); strong (autosomal dominant, Labcorp Genetics (formerly Invitae)) PMID:15924139 PMID:19129465; strong (autosomal dominant, PanelApp Australia) PMID:15879175 PMID:15924139
